Organism: Schizosaccharomyces pombe
Source: Gene Ontology annotations
Aspect: biological process
Evidence codes: IBA biological aspect of ancestor; IEA electronic annotation; ISS sequence or structural similarity; TAS traceable author statement

Genes annotated directly (3):
- nas2: involved in, IEA; IBA
- nas6 (gankyrin): involved in, TAS PMID:28765280
- SPOM_SPCC18.17C: involved in, ISS

GO term: proteasome regulatory particle assembly
The aggregation, arrangement and bonding together of a mature, active proteasome regulatory particle complex.
Identifier: GO:0070682
Synonyms: proteasome regulatory complex assembly
Parent terms: is a proteasome assembly
